# old growing cell tip

Organism: Schizosaccharomyces pombe
Source: Gene Ontology annotations
Aspect: cellular component
Evidence codes: IDA direct assay; IMP mutant phenotype

A cell tip which has existed for at least one complete cell cycle, and at which polarized growth occurs. For example, in fission yeast the cell end that existed prior to cell division grows immediately after division, and contains a distinctive complement of proteins including actin cytoskeletal structures.

Genes annotated directly (12):
- rho2 (Rho family GTPase Rho2): is active in, IDA PMID:9405296
- rga4 (Rho-type GTPase-activating protein Rga4): is active in, IDA (existence overlaps mitotic M phase) PMID:34523683
- vrp1 (verprolin): is active in, IDA (existence overlaps mitotic interphase) PMID:12939254
- tea1 (cell end marker Tea1): is active in, IDA PMID:26525038
- knk1 (AAA family ATPase): is active in, IDA PMID:25422470
- ags1 (cell wall alpha-1,3-glucan synthase Ags1): is active in, IDA PMID:22891259
- mac1 (protein Mac1): is active in, IMP PMID:12206652
- end4 (clathrin adaptor End4): is active in, IDA (existence overlaps mitotic interphase) PMID:15827087
- cam1 (calmodulin): is active in, IDA PMID:9264467
- bgs1 (primary septum and spore wall linear 1,3-beta-glucan synthase catalytic subunit Bgs1): is active in, IDA PMID:22891259
- gas1 (1,3-beta-glucanosyltransferase Gas1): is active in, IDA PMID:21124977
- tea4 (tip elongation aberrant protein Tea4): is active in, IDA PMID:26525038

Identifier: GO:0035840
Synonyms: old growing cell end
Parent terms: is a growing cell tip
